Organism: Homo sapiens
Source: ChEA3 tissue library, muscle
Content: genes co-expressed with the factor in samples of this tissue

Co-expressed genes (300):
RUNX1T1, NBEA, GAB1, SSBP2, PIAS1, MLLT10, PGM5, MPPED2, POGZ, PTBP2, CACNA1C, MBD5, CDHR3, ARID2, PPP1R12B, STRBP, GARNL3, MPDZ, BPTF, ZNF154, FOXP2, NIPBL, EP300, CACNB2, ZNF827,
FGD6, PRIMA1, SYDE2, RBFOX2, AFF3, PTCHD1, FILIP1, ATXN2, LRBA, TACR2, PROX1, LRCH3, DENND5B, KAT6B, KANSL1, ZMAT1, RBPMS, AMELX, NCOA2, POU2F1, PLEKHA5, MARCHF6, HECTD4, UBXN2B, KMT2A,
BMPR1A, MBTD1, ZKSCAN8, ZNF33B, TTC28, ARID1B, FAM135A, MEIS1, KIF21A, DICER1, C3orf70, CXXC4, ZNF292, RSF1, ATF7IP, PHF21A, ITSN2, SLMAP, ZNF704, SEMA6D, MAGI2, EMSY, PHIP, ACP6, NR2C2,
STARD9, MRTFB, DGKH, NUDT4, REPS2, MAB21L2, ABI2, ARHGEF9, ERBB4, JMY, RP11-33B1.1, RAPGEF2, NF1, KIAA1958, SETD2, ABLIM1, BAZ2B, PDS5B, TJP1, NSD3, MYOCD, UBXN10, GATAD2B, ADGRB3, ZNF532,
RNF38, ZNF652, RNPC3, NHSL2, TET2, WNK1, GCNT2, TMTC2, EPB41L4A, PDE3B, KDM3B, SLFN13, SCAI, SOS1, DIP2C-AS1, SMAD2, RAB3IP, PRSS48, NHLRC2, ZNF33BP1, NFIA, MAK, MARK1, CSPG4P12, RBFOX3,
CTTNBP2, ZC3H14, CRYBG3, RNF150, ATXN1, MYSM1, PPP1R13B, KMT2E, FZD3, ASH1L, PUM2, ZBTB37, ASXL3, TNRC6B, ZNF248, AAK1, CBFA2T2, PIRT, ESRRG, FPGT-TNNI3K, MEF2A, ATAD2B, GNAO1, PPP1R9A, TPCN2,
CHN2, RP11-358D17.1, CHD7, MDM4, CNKSR3, BRAF, TOX, DUSP16, ZMYM2, EPM2AIP1, PNISR, AGO3, PCCA, PPP1R12A, UBR4, UBN2, DAAM1, ACVR2B, NCOA6, DLG2, ELF2, NREP, LHCGR, ARIH1, GJC1,
CDS2, PHC3, RIC3, RBM12B, TNIK, SYT2, MYEF2, MAML3, STOX2, CORIN, BLTP1, USP34, TTBK2, CTPS2, ARID1A, NOVA1, SYNRG, LPP, TMOD2, PLEKHA1, RYR2, LRIG2, SP1, TRIM33, MTCYBP21,
KLHL23, SIN3A, PHF12, RFX3, ZNF660, ARHGAP5, MYH11, ATF7IP2, AFDN, WDR33, SMAD9, RP11-301A5.2, NT5DC3, PDZRN4, QKI, ERC1, BMP3, TMEM245, GRIP1, NOS1AP, RP11-598O12.1, AC010886.2, ZNF418, ZNF814, DISC1,
EPB41L3, ZBTB34, BACH2, EPHA6, LNPEP, RBM5, RP11-231N9.1, LONP2, PPP2R2B, EFCAB13, DAB1, MED28, PRICKLE1, SHPRH, RP11-415D17.1, ZNF780B, GPATCH2L, ZNF606, DOP1A, PTPRD, ZNF587, DMD, RNF19A, WSCD2, PLEKHG4B,
NKTR, OTOGL, KMT2C, MAST4, TRIM24, CACNA1D, L3MBTL1, GLP2R, SETBP1, RALGAPA1, ATRX, DDX6, TAB2, CARF, SH3BGRL2, SNX27, EPHA7, FOXP1, NSUN7, EXOC6B, PIK3R1, KIF26B, CAB39L, OSBPL9, TUT4,
KAT6A, RALGPS1, TSPYL3, ZDHHC21, DPY19L2P1, BRWD1, SON, ZNF445, MAGI1, RP11-311B14.1, KDM6A, RP1-27C22.1, ZNF483, ALMS1, FBXL20, TECRL, KCNIP4, XPNPEP3, ZFYVE16, GOLGA2P5, NAALAD2, NCOR1, IFT81, TSHZ2, PKP2

Transcription factor: PBX1 (PBX homeobox 1)
